Disease: spermatogenic failure 5
Species: Rattus norvegicus
Database: Alliance of Genome Resources disease annotations
Description: A spermatogenic failure that is characterized by autosomal recessive inheritance of large-headed, multiflagellar, polyploid spermatozoa that has material basis in mutation in the AURKC gene on chromosome 19q13.
Identifier: DOID:0070183
Synonyms: Infertility associated with multi-tailed spermatozoa and excessive deoxyribonucleic acid; infertility associated with multi-tailed spermatozoa and excessive DNA; infertility associated with multitailed spermatozoa and excessive DNA; macrocephalic sperm head syndrome; male infertility due to macrozoospermia; male infertility with large-headed, multiflagellar, polyploid spermatozoa
Parent terms: is a autosomal recessive disease; is a spermatogenic failure
Evidence codes: IEA electronic annotation

Associated genes (1):
- Aurkc (aurora kinase C): implicated via orthology, IEA based on AURKC (Hsa)
